Organism: Homo sapiens
Source: miEAA, GO Annotations indirect mature

microRNAs (74):
hsa-miR-4521 hsa-miR-3188 hsa-miR-6765-3p hsa-miR-30a-5p hsa-miR-34a-3p hsa-miR-3179 hsa-miR-485-5p hsa-miR-605-3p hsa-miR-3675-3p hsa-miR-4251 hsa-miR-6835-3p hsa-miR-7109-3p hsa-miR-7106-5p hsa-miR-4713-5p hsa-miR-1304-5p hsa-miR-9500 hsa-miR-7515 hsa-miR-5584-5p hsa-miR-617 hsa-let-7g-3p hsa-miR-4304 hsa-miR-550a-3p hsa-miR-6826-3p hsa-miR-1470 hsa-miR-1253
hsa-miR-3154 hsa-miR-6891-3p hsa-miR-3929 hsa-miR-6072 hsa-miR-6795-3p hsa-miR-4688 hsa-miR-24-3p hsa-miR-6787-3p hsa-miR-3202 hsa-miR-3975 hsa-miR-6887-3p hsa-miR-4524b-3p hsa-miR-2467-5p hsa-miR-383-3p hsa-miR-4701-5p hsa-miR-550b-3p hsa-miR-520a-5p hsa-miR-525-5p hsa-miR-6770-5p hsa-miR-4779 hsa-miR-4667-3p hsa-miR-370-5p hsa-miR-4718 hsa-miR-588 hsa-miR-6825-5p
hsa-miR-3617-3p hsa-miR-3190-5p hsa-miR-3714 hsa-miR-4469 hsa-miR-5196-5p hsa-miR-3622a-3p hsa-miR-1324 hsa-miR-423-5p hsa-miR-6743-5p hsa-miR-765 hsa-miR-6884-5p hsa-miR-4478 hsa-miR-3184-5p hsa-miR-6867-3p hsa-let-7a-2-3p hsa-miR-3065-3p hsa-miR-330-3p hsa-miR-4747-5p hsa-miR-629-3p hsa-miR-6765-5p hsa-miR-3622b-3p hsa-miR-3977 hsa-miR-3180-5p hsa-miR-1207-3p

microRNA set: sulfur carrier activity (GO:0097163)
